Organism: Mus musculus
Source: Gene Ontology annotations
Aspect: molecular function
Evidence codes: IBA biological aspect of ancestor; IDA direct assay; IEA electronic annotation; IPI physical interaction; ISO sequence orthology; ISS sequence or structural similarity; NAS non-traceable author statement

Genes annotated directly (58):
- Actn2 (actinin alpha 2): enables, IPI with Scn5a PMID:19943616; IEA; ISO
- Agrn (agrin): enables, IPI with Atp1a3 (occurs in regular ventricular cardiac myocyte; occurs in embryo; occurs in brain; occurs in regular ventricular cardiac myocyte; occurs in adult organism) PMID:19376779
- Ank2 (ankyrin 2, brain): enables, IPI with Slc8a1 (occurs in heart) PMID:16292983; IPI with Kcnj11 PMID:20610380; ISO; IEA
- Ank3 (ankyrin 3, epithelial): enables, IPI with UniProtKB:Q09470 PMID:23903368; IBA; ISO; IEA
- Atp1a1 (ATPase, Na+/K+ transporting, alpha 1 polypeptide): enables, IPI with Scn7a PMID:17408578
- Camk2d (calcium/calmodulin-dependent protein kinase II, delta): enables, IPI with Ryr2 (occurs in cardiac ventricle) PMID:12676814; ISO
- Cav1 (caveolin 1, caveolae protein): enables, IBA; ISO; IEA
- Cav3 (caveolin 3): enables, IPI with Hcn4 (occurs in heart; has input Hcn4) PMID:19238754; IPI with Cacna1g (occurs in cardiac muscle cell; occurs in ventricle cardiac muscle; has input Cacna1g) PMID:21084288; IPI with PR:O88427 (occurs in cardiac muscle cell; occurs in ventricle cardiac muscle; has input PR:O88427) PMID:21084288; IBA; 2 more
- Cbarp (calcium channel, voltage-dependent, beta subunit associated regulatory protein): enables, IDA PMID:24751537; IPI with UniProtKB:P54283 PMID:24751537; IPI with UniProtKB:P54287 PMID:24751537; IPI with Cacnb4 PMID:24751537; 3 more
- Cib1 (calcium and integrin binding 1): enables, IPI with Cacna1c PMID:20639889
- Diaph1 (diaphanous related formin 1): enables, IPI with UniProtKB:Q13563 PMID:15123714; IEA; ISO
- Fgf13 (fibroblast growth factor 13): enables, IPI with Scn5a PMID:21817159; IPI with Scn5a (occurs in regular ventricular cardiac myocyte) PMID:21817159
- Fkbp1a (FK506 binding protein 1a): enables, IPI with Ryr1 (occurs in skeletal muscle tissue) PMID:19198614
- Fkbp1b (FK506 binding protein 1b): enables, IPI with Ryr2 (occurs in heart) PMID:16213210; IPI with Ryr2 (occurs in cardiac muscle cell) PMID:20080623; IPI with Ryr2 (occurs in cardiac muscle cell; occurs in heart; has input Ryr2) PMID:21788490
- Fxyd1 (FXYD domain-containing ion transport regulator 1): enables, ISS (occurs in heart; occurs in sarcolemma)
- Fyn (Fyn proto-oncogene, Src family tyrosine kinase): enables, IPI with Trpv4 PMID:12538589
- Gopc (golgi associated PDZ and coiled-coil motif containing): enables, ISS; IBA; IEA; ISO
- Grina (glutamate receptor, ionotropic, N-methyl D-aspartate-associated protein 1 (glutamate binding)): enables, IDA PMID:22240901
- Hap1 (huntingtin-associated protein 1): enables, ISS; ISO
- Iqschfp (Iqcj and Schip1 fusion protein): enables, IPI with Kcnq2 PMID:27979964
- Kcnc1 (potassium voltage gated channel, Shaw-related subfamily, member 1): enables, IPI with Kcnc2 PMID:12000114; ISO; IEA
- Kcnc2 (potassium voltage gated channel, Shaw-related subfamily, member 2): enables, IPI with Kcnc1 PMID:12000114; ISO
- Kcne3 (potassium voltage-gated channel, Isk-related subfamily, gene 3): enables, IBA; ISO; IEA
- Mastl (microtubule associated serine/threonine kinase-like): enables, IPI with Slc12a6 PMID:27782176
- Mpp2 (membrane protein, palmitoylated 2 (MAGUK p55 subfamily member 2)): enables, IPI with Kcnn2 PMID:26880549
- Mtor (mechanistic target of rapamycin kinase): enables, IPI with Slc12a6 PMID:27782176
- Negr1 (neuronal growth regulator 1): enables, IEA; ISO PMID:27940359
- Oxsr1 (oxidative-stress responsive 1): enables, IPI with Slc12a6 PMID:27782176; IEA; ISO
- Pde4b (phosphodiesterase 4B, cAMP specific): enables, IPI with Cacna1c (occurs in heart) PMID:21670503
- Pde4d (phosphodiesterase 4D, cAMP specific): enables, IPI with Ryr2 (occurs in heart) PMID:16213210; IPI with Cacna1c (occurs in heart) PMID:21670503; ISO
- Pgk1 (phosphoglycerate kinase 1): enables, IPI with Slc12a6 PMID:27782176
- Pirt (phosphoinositide-interacting regulator of transient receptor potential channels): enables, IPI with Trpv1 (has input Trpv1) PMID:18455988; IBA
- Pkd1l3 (polycystic kidney disease 1 like 3): enables, IPI with Pkd2l1 PMID:16891422
- Pkd2l1 (polycystic kidney disease 2-like 1): enables, IPI with Pkd1l3 PMID:16891422
- Rangrf (RAN guanine nucleotide release factor): enables, IPI with Scn5a PMID:18184654; IBA; IEA; ISO
- Rbp2 (retinol binding protein 2, cellular): enables, ISO PMID:31848688
- Rem1 (rad and gem related GTP binding protein 1): enables, IPI with Cacnb1 (has input Cacnb1) PMID:26078055
- Rims1 (regulating synaptic membrane exocytosis 1): enables, IDA PMID:20452978; IEA
- Rims2 (regulating synaptic membrane exocytosis 2): enables, IDA PMID:20452978; IEA
- Rims3 (regulating synaptic membrane exocytosis 3): enables, IDA PMID:20452978; IEA
- Rims4 (regulating synaptic membrane exocytosis 4): enables, IDA PMID:20452978; IEA
- Scn3b (sodium channel, voltage-gated, type III, beta): enables, IPI with Scn5a (occurs in heart) PMID:20042427; IBA; IEA; ISO
- Scn7a (sodium channel, voltage-gated, type VII, alpha): enables, IPI with Atp1a1 PMID:17408578
- Slc8a1 (solute carrier family 8 (sodium/calcium exchanger), member 1): enables, IPI with Kcnj11 (occurs in heart) PMID:20610380
- Smim26 (small integral membrane protein 26): enables, ISS; ISO
- Smim43 (small integral membrane protein 43): enables, IPI with Slc2a1 PMID:35810171; IPI with Slc2a3 PMID:35810171; IEA
- Snta1 (syntrophin, acidic 1): enables, IPI with Scn5a (occurs in heart) PMID:18591664; ISO
- Stac (src homology three (SH3) and cysteine rich domain): enables, IPI with UniProtKB:O95180 PMID:27149520
- Stk39 (serine/threonine kinase 39): enables, IPI with Slc12a6 PMID:27782176; ISO; IEA
- Tcaf1 (TRPM8 channel-associated factor 1): enables, IBA; IEA; ISO; ISO PMID:25559186
- Tcaf2 (TRPM8 channel-associated factor 2): enables, IBA; ISO; ISO PMID:25559186
- Tlk2 (tousled-like kinase 2 (Arabidopsis)): enables, IPI with Slc12a6 PMID:27782176
- Tmem74: enables, IPI with Hcn1 (has input Hcn1) PMID:30886335
- Tspan18 (tetraspanin 18): enables, IEA; ISO (has input Orai1) PMID:30573509
- Tspo (translocator protein): enables, IPI with Vdac1 PMID:25470454
- Usp10 (ubiquitin specific peptidase 10): enables, ISS; IEA; ISO
- Ywhah (tyrosine 3-monooxygenase/tryptophan 5-monooxygenase activation protein, eta polypeptide): enables, IPI with UniProtKB:Q14524 PMID:16728661; IEA; ISO
- Zfas1 (zinc finger, NFX1-type containing 1, antisense RNA 1): enables, IPI with Atp2a2 (has input Atp2a2) PMID:29475982

Genes annotated directly: enables, ISO (47):
Actn4, Cacna1c, Vamp2, Trpc1, Akap9, Trappc2, Flna, Kcnh1, Arl6ip5, Trp53, Epn1, Dynlt1b, Itpr1, Ap2m1, Hsp90ab1, Sh3gl1, Sh3gl2, Tjp1, Eif3e, Cabp1, Snap25, Fmr1, Kcnq3, Prkcsh, Cherp,
Arrb1, Cntnap2, Fgf12, Ppm1a, Tjp2, Rasa1, Rapgef3, Pias3, Nptn, Lyn, Abcc8, Ppp2ca, Kcnip3, Ppp1r9a, Nherf1, Kcnb2, Slc5a3, Nos1, Dpp10, Nedd4l, Kcnip2, Phpt1

Genes annotated directly: enables, ISO; IEA (20):
Akap6, Calm1, Calm2, Calm3, Casr, Crbn, Dlg1, Hsp90aa1, Htt, Kcnb1, Kcnh5, Kcnj11, Panx1, Ppp1r9b, Ppp2cb, Prnp, Pycard, Src, Stx1a, Ywhaq

Genes annotated directly: enables, IEA; ISO (34):
- Abcc9 (ATP-binding cassette, sub-family C member 9)
- Actn1 (actinin, alpha 1)
- Actn3 (actinin alpha 3)
- Atp2a2 (ATPase, Ca++ transporting, cardiac muscle, slow twitch 2)
- Atp2a3 (ATPase, Ca++ transporting, ubiquitous)
- Bag2 (BCL2-associated athanogene 2)
- Bak1 (BCL2-antagonist/killer 1)
- Cabp4 (calcium binding protein 4)
- Cdh5 (cadherin 5)
- Ctnnb1 (catenin beta 1)
- Gpd1l (glycerol-3-phosphate dehydrogenase 1-like)
- Gstm7 (glutathione S-transferase, mu 7)
- Homer1 (homer scaffolding protein 1)
- Hrc (histidine rich calcium binding protein)
- Id2 (inhibitor of DNA binding 2)
- Itpr2 (inositol 1,4,5-triphosphate receptor 2)
- Kcng4 (potassium voltage-gated channel, subfamily G, member 4)
- Kcnq1 (potassium voltage-gated channel, subfamily Q, member 1)
- Lrrk2 (leucine-rich repeat kinase 2)
- Nedd4 (neural precursor cell expressed, developmentally down-regulated 4)
- Pacs1 (phosphofurin acidic cluster sorting protein 1)
- Pkd1 (polycystin 1, transient receptor potential channel interacting)
- Pkd2 (polycystin 2, transient receptor potential cation channel)
- Pln (phospholamban)
- Scn10a (sodium channel, voltage-gated, type X, alpha)
- Scn5a (sodium channel, voltage-gated, type V, alpha)
- Tcap (titin-cap)
- Trf (transferrin)
- Vdac1 (voltage-dependent anion channel 1)
- Wnk3 (WNK lysine deficient protein kinase 3)
- Wwp2 (WW domain containing E3 ubiquitin protein ligase 2)
- Yes1 (YES proto-oncogene 1, Src family tyrosine kinase)
- Ywhae (tyrosine 3-monooxygenase/tryptophan 5-monooxygenase activation protein, epsilon polypeptide)
- Ywhaz (tyrosine 3-monooxygenase/tryptophan 5-monooxygenase activation protein, zeta polypeptide)

Genes annotated directly: enables, IBA; ISO (8):
Kcne1 Fhl1 Kcnab1 Kcne2 Lrrc38 Kcnab2 Lrrc55 Kcnip1

Genes annotated directly: enables, IBA (4):
- Scn1b (sodium channel, voltage-gated, type I, beta)
- Tcaf3 (TRPM8 channel-associated factor 3)
- Kcnab3 (potassium voltage-gated channel, shaker-related subfamily, beta member 3)
- Ank1 (ankyrin 1, erythroid)

Genes annotated directly: enables, IBA; IEA; ISO (8):
- Lrrc52 (leucine rich repeat containing 52)
- Rnf207 (ring finger protein 207)
- Herpud1 (homocysteine-inducible, endoplasmic reticulum stress-inducible, ubiquitin-like domain member 1)
- Scn4b (sodium channel, type IV, beta)
- Kcne5 (potassium voltage-gated channel subfamily E regulatory subunit 5)
- Kcne4 (potassium voltage-gated channel, Isk-related subfamily, gene 4)
- Lrrc26 (leucine rich repeat containing 26)
- S100a10 (S100 calcium binding protein A10 (calpactin))

Complexes and other annotated entities (6):
- Calcineurin-Calmodulin-AKAP5 complex, alpha-R1 variant: enables, NAS PMID:17640527
- Calcineurin-Calmodulin-AKAP5 complex, alpha-R2 variant: enables, NAS PMID:17640527
- Calcineurin-Calmodulin-AKAP5 complex, beta-R1 variant: enables, NAS PMID:17640527
- Calcineurin-Calmodulin-AKAP5 complex, beta-R2 variant: enables, NAS PMID:17640527
- Calcineurin-Calmodulin-AKAP5 complex, gamma-R1 variant: enables, NAS PMID:17640527
- Calcineurin-Calmodulin-AKAP5 complex, gamma-R2 variant: enables, NAS PMID:17640527

GO term: transmembrane transporter binding
Binding to a transmembrane transporter, a protein or protein complex that enables the transfer of a substance, usually a specific substance or a group of related substances, from one side of a membrane to the other.
Identifier: GO:0044325
Parent terms: is a protein binding
